microRNA set: negative regulation of substrate adhesion-dependent cell spreading
Species: Homo sapiens
Database: miEAA, miRPathDB GO Biological process mature

microRNAs (26):
- hsa-miR-559
- hsa-miR-548ay-5p
- hsa-miR-548ad-5p
- hsa-miR-548j-5p
- hsa-miR-548aq-5p
- hsa-miR-182-5p
- hsa-miR-548y
- hsa-miR-548w
- hsa-miR-548au-5p
- hsa-miR-1-3p
- hsa-miR-548c-5p
- hsa-miR-548am-5p
- hsa-miR-548as-5p
- hsa-miR-548o-5p
- hsa-miR-548b-5p
- hsa-miR-548ar-5p
- hsa-miR-548a-5p
- hsa-miR-548l
- hsa-miR-548h-5p
- hsa-miR-548i
- hsa-miR-548ak
- hsa-miR-548bb-5p
- hsa-miR-548ap-5p
- hsa-miR-548ab
- hsa-miR-548d-5p
- hsa-miR-548ae-5p
